Organism: Homo sapiens
Source: Enrichr library Cancer Cell Line Encyclopedia
Set type: genes highly expressed in a cancer cell line relative to other lines
Resource: https://portals.broadinstitute.org/ccle/home

Genes (69):
- LOC100506425
- HINT3 (histidine triad nucleotide binding protein 3)
- LOC100507033
- CCS (copper chaperone for superoxide dismutase)
- PRB1 (proline rich protein BstNI subfamily 1)
- LOC100505659
- CXCL11 (C-X-C motif chemokine ligand 11)
- LOC221122
- SPAG8 (sperm associated antigen 8)
- FAM238C (family with sequence similarity 238 member C)
- FAM9C (family with sequence similarity 9 member C)
- KHDC1L (KH domain containing 1 like)
- CARD18 (caspase recruitment domain family member 18)
- KIF20B (kinesin family member 20B)
- TAC4 (tachykinin precursor 4)
- ACP4 (acid phosphatase 4)
- FAM133A (family with sequence similarity 133 member A)
- LILRA4 (leukocyte immunoglobulin like receptor A4)
- PIH1D2 (PIH1 domain containing 2)
- RIGI (RNA sensor RIG-I)
- SCT (secretin)
- LVRN (laeverin)
- LOC100505983
- FAM170A (family with sequence similarity 170 member A)
- GPR37L1 (G protein-coupled receptor 37 like 1)
- ARHGAP20 (Rho GTPase activating protein 20)
- ATP11A (ATPase phospholipid transporting 11A)
- NR5A2 (nuclear receptor subfamily 5 group A member 2)
- NFATC2 (nuclear factor of activated T cells 2)
- ENPP7 (ectonucleotide pyrophosphatase/phosphodiesterase 7)
- ROS1 (ROS proto-oncogene 1, receptor tyrosine kinase)
- LRTM2 (leucine rich repeat transmembrane protein 2)
- SHOC1 (shortage in chiasmata 1)
- OLR1 (oxidized low density lipoprotein receptor 1)
- ABCG2 (ATP binding cassette subfamily G member 2 (JR blood group))
- MAGEA4 (MAGE family member A4)
- GALNT9 (polypeptide N-acetylgalactosaminyltransferase 9)
- DSPP (dentin sialophosphoprotein)
- CCL27 (C-C motif chemokine ligand 27)
- APLF (aprataxin and PNKP like factor)
- PGBD3 (piggyBac transposable element derived 3)
- KCNC4 (potassium voltage-gated channel subfamily C member 4)
- LINC00470 (long independently transcribed non-coding RNA 470)
- LOC201651
- TNIP3 (TNFAIP3 interacting protein 3)
- IRAK2 (interleukin 1 receptor associated kinase 2)
- DYSF (dysferlin)
- DCAF4L2 (DDB1 and CUL4 associated factor 4 like 2)
- ARL14 (ARF like GTPase 14)
- TNF (tumor necrosis factor)
- AFAP1 (actin filament associated protein 1)
- ACRV1 (acrosomal vesicle protein 1)
- PANX3 (pannexin 3)
- DLX2 (distal-less homeobox 2)
- KLRC3 (killer cell lectin like receptor C3)
- SMG1 (SMG1 nonsense mediated mRNA decay associated PI3K related kinase)
- USP43 (ubiquitin specific peptidase 43)
- SIRPG (signal regulatory protein gamma)
- GARIN4 (golgi associated RAB2 interactor family member 4)
- SPINK6 (serine peptidase inhibitor Kazal type 6)
- LOC100506553
- TRIM69 (tripartite motif containing 69)
- LOC92249
- LOC100507419
- LOC100507630
- LOC147670
- EIF2AK2 (eukaryotic translation initiation factor 2 alpha kinase 2)
- CCL20 (C-C motif chemokine ligand 20)
- ERCC6 (ERCC excision repair 6, chromatin remodeling factor)

Gene set: HCC366 LUNG
